# abnormal eosinophil cell number

Organism: Mus musculus
Source: Mouse Genome Informatics, Mammalian Phenotype annotations of single-gene genotypes

deviation from the normal numbers of eosinophils

Genes whose perturbation gives this phenotype (5):
- Ccr3 (C-C motif chemokine receptor 3): Ccr3<tm1Cge>/Ccr3<tm1Cge> PMID:11830666
- Cd1 (CD1 antigen complex): Cd1<tm1Gru>/Cd1<tm1Gru> PMID:12669034
- Il5ra (interleukin 5 receptor, alpha): Il5ra<tm1Ktk>/Il5ra<tm1Ktk> PMID:8630733
- Nos2 (nitric oxide synthase 2, inducible): Nos2<tm1Mrl>/Nos2<tm1Mrl> PMID:9886418
- Tcra-J (T cell receptor alpha, joining region): Tcra-J<tm1Tgi>/Tcra-J<tm1Tgi> PMID:12669034

Further genes annotated to more specific terms (230):
3425401B19Rik, 4930444P10Rik, Aars2, Abcb1a, Abcc5, Abcg1, Abhd10, Acer1, Acsm1, Acvr2a, Adamts16, Adgb, Adss2, Alg1, Ang, Apbb1ip, Arhgef5, Asah1, Ash1l, Atp5mg, Atp7b, Auh, Babam1, Bach2, Bcl6,
Bean1, Bhlhe41, Blnk, Bmal1, Bnip1, Bod1, Bok, Brix1, Btg1, C1ql3, C3ar1, C5ar2, Ca6, Ccdc198, Ccl11, Ccr2, Ccr4, Cd209b, Cd300a, Cd34, Cd74, Cdc42ep5, Cebpe, Cimip2b, Cish,
Clcn1, Clic5, Clock, Cog6, Col17a1, Csf2rb, Csf3, Cst7, Ctse, Ctu2, Cxcr2, Cyth2, Dach2, Dazap1, Dlgap2, Dnal1, Eddm3b, Elfn2, Elmod1, Emc4, Ep300, Fancl, Fas, Fbxl18, Fbxl19,
Fbxo28, Fbxo9, Fbxw8, Fcer1a, Fech, Foxn1, Foxp3, Fut4, Fzd1, Fzd9, Gadd45a, Galnt1, Galr1, Gata1, Gigyf2, Gnai2, Gnao1, Has1, Hck, Hectd1, Herc1, Herc4, Herc6, Hnrnpd, Hpse,
Icam1, Ifi44, Il13, Il13ra1, Il17b, Il17rb, Il1r1, Il1rl1, Il21r, Il25, Il33, Il4, Il4ra, Il5, Irag1, Itch, Itgal, Itgam, Itgb2, Itgb7, Kcnip1, Kdm1a, Kif5c, Kiss1r, Klhdc7b,
Kras, Krt33b, Lair1, Lat, Lbp, Lepr, Lgals3, Lif, Lpin3, Lratd2, Lrrk1, Lta, Ltb4r1, Lyn, Macroh2a1, Man2b2, Map3k14, Mapkapk2, Marchf8, Mex3b, Mif, Mir142, Mki67, Mmp9, Morrbid,
Ms4a4a, Msn, Myb, Ncam2, Ncoa5, Nedd1, Nexmif, Nfatc2ip, Nkg7, Nlgn3, Nos3, Npsr1, Nsg1, Otud6a, Pan2, Pebp1, Pfkfb2, Pik3cg, Pla2g10, Pla2g5, Plaat5, Plekhf2, Ppp2r1b, Prkab2, Prkdc,
Ptgdr2, Rab19, Rag1, Rap1gap, Rasal3, Rel, Relb, Rgs4, Riox2, Rnf168, Rnf19b, Rnf208, Rtraf, Saxo1, Selp, Selplg, Setx, Sgce, Sharpin, Siglecf, Sik3, Slc35c1, Slc3a1, Smc5, Socs1,
Spata2, Spns3, Spred1, Stat1, Tbk1, Tcim, Thbs1, Timd2, Tm7sf2, Tmem150b, Tmem219, Tmub2, Tnfrsf1a, Tomm5, Tpcn2, Tph2, Trappc8, Treh, Trib1, Tyro3, Ube2j2, Usp16, Wac, Wfdc2, Zc3hav1l,
Zfp35, Zfp474, Zfp595, Zftraf1, Zswim1

Identifier: MP:0002602
Synonyms: abnormal eosinophil count; eosinophil count traits
Parent terms: is a abnormal eosinophil morphology; is a abnormal granulocyte number
Child terms with annotated genes: increased eosinophil cell number (170); decreased eosinophil cell number (70)
